Set: slc7a11
Organism: Homo sapiens
Source: Harmonizome dataset GeneRIF Biological Term Annotations
Set type: biological term
Association: gene-biological term associations from literature-supported statements describing functions of genes
Measurement: association by literature curation
solute carrier family 7 (anionic amino acid transporter light chain, xc- system), member 11. This gene encodes a member of a heteromeric, sodium-independent, anionic amino acid transport system that is highly specific for cysteine and glutamate. In this system, designated Xc(-), the anionic form of cysteine is transported in exchange for glutamate. This protein has been identified as the predominant mediator of Kaposi sarcoma-associated herpesvirus fusion and entry permissiveness into cells. Also, increased expression of this gene in primary gliomas (compared to normal brain tissue) was associated with increased glutamate secretion via the XCT channels, resulting in neuronal cell death. [provided by RefSeq, Sep 2011] (NCBI Entrez Gene Database, 23657)

Genes (3):
- MIR26B (microRNA 26b)
- MIR27A (microRNA 27a)
- SLC7A11 (solute carrier family 7 member 11)
